# D-tyrosyl-tRNA(Tyr) deacylase activity

Organism: Aspergillus nidulans FGSC A4
Source: Gene Ontology annotations
Aspect: molecular function
Evidence codes: IBA biological aspect of ancestor

Catalysis of the reaction: D-tyrosyl-tRNATyr + H2O = D-tyrosine + tRNATyr. Removal of a D-tyrosine from a charged tRNA(Tyr).

Genes annotated directly (1):
- ANIA_04584 (D-tyrosyl-tRNA(Tyr) deacylase): enables, IBA

Identifier: GO:0051500
Parent terms: is a D-aminoacyl-tRNA deacylase activity
